MP:0005031 abnormal trophoblast layer morphology
Mus musculus, Enrichr library MGI Mammalian Phenotype 2017

Set type: genes associated with a phenotype

Genes (51):
- Adam17 (a disintegrin and metallopeptidase domain 17)
- Arnt (aryl hydrocarbon receptor nuclear translocator)
- Birc6 (baculoviral IAP repeat-containing 6)
- Braf (B-Raf proto-oncogene, serine/threonine kinase)
- Brca1 (breast cancer 1, early onset)
- Cdh1 (cadherin 1)
- Cdk7 (cyclin dependent kinase 7)
- Cdx2 (caudal type homeobox 2)
- Chm (CHM Rab escort protein)
- Dnmt3l (DNA methyltransferase 3-like)
- Egfr (epidermal growth factor receptor)
- Eomes (eomesodermin)
- Ern1 (endoplasmic reticulum to nucleus signalling 1)
- Esx1 (extraembryonic, spermatogenesis, homeobox 1)
- Ets2 (Ets proto-oncogene 2, transcription factor)
- Fbxo5 (F-box protein 5)
- Fgfr2 (fibroblast growth factor receptor 2)
- Foxd3 (forkhead box D3)
- Hsp90ab1 (heat shock protein 90 alpha (cytosolic), class B member 1)
- Il11ra1 (interleukin 11 receptor subunit alpha 1)
- Itgav (integrin alpha V)
- Itgb1 (integrin beta 1 (fibronectin receptor beta))
- Krt8 (keratin 8)
- Lama5 (laminin, alpha 5)
- Map2k1 (mitogen-activated protein kinase kinase 1)
- Mapk1 (mitogen-activated protein kinase 1)
- Mapk14 (mitogen-activated protein kinase 14)
- Mfn2 (mitofusin 2)
- Mpi (mannose phosphate isomerase)
- Mtor (mechanistic target of rapamycin kinase)
- Ncoa6 (nuclear receptor coactivator 6)
- Noa1 (nitric oxide associated 1)
- Myc (Myc proto-oncogene, bHLH transcription factor)
- Pdgfb (platelet derived growth factor subunit B)
- Pdgfra (platelet derived growth factor receptor, alpha polypeptide)
- Pdgfrb (platelet derived growth factor receptor, beta polypeptide)
- Pold1 (polymerase (DNA directed), delta 1, catalytic subunit)
- Pparg (peroxisome proliferator activated receptor gamma)
- Prl8a2 (prolactin family 8, subfamily a, member 2)
- Rad23b (RAD23 homolog B, nucleotide excision repair protein)
- Rtl1 (retrotransposon Gaglike 1)
- Senp2 (SUMO/sentrin specific peptidase 2)
- Smchd1 (SMC hinge domain containing 1)
- Spint1 (serine protease inhibitor, Kunitz type 1)
- Taf10 (TATA-box binding protein associated factor 10)
- Thbd (thrombomodulin)
- Tln1 (talin 1)
- Trrap (transformation/transcription domain-associated protein)
- Txn1 (thioredoxin 1)
- Vhl (von Hippel-Lindau tumor suppressor)
- Zfp36l1 (zinc finger protein 36, C3H type-like 1)
